Organism: Homo sapiens
Source: Harmonizome dataset CCLE Cell Line Gene CNV Profiles
Set type: cell line
Association: gene-cell line associations by copy number variation of gene across cell lines
Measurement: copy number variation by microarray

High copy number (707):
NDUFA6-DT, CYP2D7, CYP2D6, ZNF26, SYTL5, PABPC1P2, HJURP, MSL3B, UGT1A1, LOC100286922, ARL4C, ACVR2A, ORC4, SPP2, ZEB2-AS1, ARHGAP15, LYPD6, NDUFA10, LOC150935, MIR4269, PTH2R, CDK5R2, CHPF, MIR3132, ASIC4,
OR6B2, OR6B3, PRR21, MIR4786, OTOS, COPS9, MIR4268, WNT10A, WNT6, MMADHC, KYNU, SPEG, GMPPA, DES, ACKR3, ABCB6, MIR4776-2, MIR4776-1, ARL5A, LINC01963, MTERF4, MIR4439, RAB6D, LINC01120, RND3,
MIR149, PP14571, PPP1R7, MIR2467, H3P6, TRPM8, MGC16025, BARD1, MIR3131, CFAP65, CRYBA2, LINC00608, MIR375, LOC100129175, IHH, FEV, TMEM198, ATG9A, SLC4A3, TEX41, CYP27A1, PRKAG3, DNPEP, GPC1, LOC200772,
NYAP2, ANKMY1, MIR4441, DUSP28, CAPN10, RNPEPL1, GPR35, LYPD6B, CFC1, LOC100130451, AQP12B, DRC11, NHEJ1, SLC23A3, SNED1, RETREG2, ZFAND2B, CNPPD1, CNOT9, STK25, ZEB2, GBX2, IKZF2, SP140, SLC16A14,
ASB1, CXCR1, CACNB4, KIF5C, KCNE4, EPC2, MREG, TMEM169, MARCHF4, SEPTIN2, PLEKHB2, FAM168B, ARHGEF4, XRCC5, RESP18, GPR148, AMER3, ANO7, TWIST2, FLJ43879, PIKFYVE, PASK, HDLBP, CPS1-IT1, STAM2,
IDH1-AS1, IDH1, TUBA4A, MIR153-1, DNAJB2, PTPRN, GLB1L, TUBA4B, STK16, ANKZF1, IFT54, MAP2, OBSL1, INHA, STK11IP, UNC80, TTLL4, STK36, RNF25, ZNF142, PLCD4, BCS1L, PECR, AAMP, GPBAR1,
PNKD, ARPC2, CATIP, TMBIM1, AGXT, MAB21L4, AQP12A, WDFY1, SCG2, MRPL44, SERPINE2, AP1S3, FAM124B, MYL1, RPE, ACADL, KANSL1L, CTDSP1, SLC11A1, MIR26B, VIL1, USP37, ASB18, FARP2, LANCL1,
ABCA12, PRPF40A, SP110, LINC01107, CXCR2, SMARCAL1, AGAP1, LOC440910, POTEE, VWC2L-IT1, RBM44, LRRFIP1, CPS1, FN1, SCARNA6, SCARNA5, ATG16L1, USP40, CCNYL1, FZD5, MIR4775, PLEKHM3, CRYGB, CRYGC, CRYGD,
CRYGA, SP100, NPPC, PDE6D, MIR1471, COPS7B, PTMA, LOC100507443, COL6A3, CUL3, SH3BP4, MIR4440, LINC00607, RIF1, TNFAIP6, MIR4773-1, MIR4773-2, CXCR2P1, RUFY4, NEB, NMI, RBM43, LOC401010, TNP1, ARMC9,
B3GNT7, MIR4777, SERHL2, RAMP1, IGFBP2, RPL37A, IGFBP5, YY1P2, SAG, DGKD, MLPH, LYPD1, HES6, LOC643387, PER2, QTMAN, LOC151174, ATIC, ILKAP, NXPH2, SPOPL, MIR5001, PRLH, RAB17, EIF4E2,
VWC2L, CYP4F30P, TRIP12, ZRANB3, LOC200726, NEU2, INPP5D, NGEF, MIR3130-2, MDH1B, MIR3130-1, FASTKD2, COPS8, CPO, SNORC, DYTN, ESPNL, CREB1, METTL21A, LOC151475, CAB39, PSMD1, HTR2B, C2orf72, GPR55,
LOC151484, SPATA3, SPATA3-AS1, SGPP2, LINC00471, NUCLEOLIN, SNORD82, SNORA75, SNORD20, NMUR1, ARL6IP6, UBE2F, FBXO36, MIR5702, SCLY, UBE2F-SCLY, HDAC4, KLHL30, HNMT, LOC389033, RAB6C, RAB6C-AS1, CCDC74A, ITM2C, TNS1,
MIR548F2, LOC100507600, MCM6, LCT, CXCR4, DARS1, RAB3GAP1, SNORD51, EEF1B2, SNORA41, MAP3K19, CMKLR2, ZDBF2, RTP5, PDCD1, TIGD1, FARSB, ADAM23, MIR2355, TEX44, EPHA4, KLF7, LINC03124, CDRT15P3, RHBDD1,
KIF1A, COL4A4, ACSL3, NDUFS1, LOC646736, INO80D, FMNL2, UBXN4, CYP20A1, MOGAT1, ICOS, CD28, CTLA4, CCNT2, CCNT2-AS1, ACMSD, ECEL1, ALPI, THAP4, CHRNG, CHRND, PRSS56, MIR128-1, ERCC3, PROC,
MIR4783, MAP3K2, CYP27C1, IWS1, CARF, LOC728323, CCDC74B, MED15P9, HS6ST1, LOC100144595, FZD7, MIR5703, IRS1, SMPD4, MZT2B, TUBA3E, SUMO1, KCTD18, GCSHP3, NR4A2, FAR2P2, ORC2, NIF3L1, RYR2, BOK,
RAPH1, ABI2, B3GALT1, GYPC, EFHD1, SLC19A4P, PID1, CCL20, UGGT1, RPRM, CCDC140, MFF, ACOXL, MYO7B, LIMS2, GPR17, SFT2D3, KCNJ3, AGFG1, SGO2, MIR3679, GPD2, CASP8, FLACC1, SNORD70,
DIRC3, AOX1, PTPN18, VMA22, IMP4, PPIL3, CLK1, SPHKAP, SPATS2L, BCL2L11, SLC19A3, NBEAL1, LOC100507140, BZW1, WDR12, AOX2P, SAP130, POLR2D, AMMECR1L, ECRG4, UXS1, ZC3H8, RGPD8, ZC3H6, FBLN7,
PAX3, WDR33, TMEM237, ALS2, RGPD3, MERTK, TMEM87B, ANAPC1, SNORD11, SNORD11B, STRADB, TRAK2, COL4A3, ST6GAL2, SOWAHC, CASP10, MARCHF7, NRP2, CD302, WDSUB1, DPP10-AS1, SLC20A1, FLJ42351, SULT1C3, TMEM163,
SLC4A10, LIMS1, DDX18, KCNJ13, TBR1, NOP58, PSMD14, CHCHD5, POLR1B, TTL, MPP4, CDK15, SEPTIN10, PLGLA, ATG4B, DTYMK, ACVR1C, IL1A, IL1B, IL37, IL36G, IL36RN, IL38, IL36A, IL36B,
CERS6, SLC5A7, CFLAR-AS1, ERMN, CFLAR, NDUFB3, MIR4784, MIR4785, LOC150776, SATB2-AS1, MAIP1, TYW5, C2orf69, FTCDNL1, MIR4774, DAW1, DNAAF10, PNO1, SULT1C2, SULT1C4, SULT1C5P, NCK2, INSIG2, XIRP2, GCG,
DPP4, CCDC93, CCDC138, GIGYF2, KLHL41, BBS5, RANBP2, FASTKD1, HYCC2, EDAR, TANK, CATSPERT, CKAP2L, ACVR1, CYTIP, GALNT5, ALPG, DIS3L2, R3HDM1, LOC285000, BAZ2B, LOC100499194, GCA, FAP, IFIH1,
SATB2, STK39, BMP10, C1D, ARHGAP25, CNRIP1, PLEK, PROKR1, PPP3R1, PHOSPHO2, CFAP210, PPIG, TSLIG2, RAB11FIP5, DUSP11, ACTG2, TPRKB, C2orf78, STAMBP, SH3RF3-AS1, MIR4265, EGR4, CERS6-AS1, TANC1, DGUOK,
POU3F3, TACR1, MTHFD2, TET3, BOLA3-DT, BOLA3, MOB1A, FAM138B, ING5, SH3RF3, HK2, SEMA4F, TFCP2L1, SNORA36C, PLA2R1, NFU1, LOC100133920, ECEL1P2, MBD5, MIR4267, GFPT1, MRPS9, FBXO48, DHRS9, GKN2,
MIR3126, LINC01191, NEU4, EMX1, MIR4266, GCC2, MARCO, DBI, C2orf76, C1QL2, DYSF, ZNF638, POLE4, TMEM185B, EPB41L5, PCGF1, LBX2, LBX2-AS1, TLX2, MRPL53, CCDC142, WBP1, TTC31, MOGS, DQX1,
C2orf81, RTKN, INO80B, INO80B-WBP1, WDR54, LINC01101, INHBB, CCT7, RALB, FBXO41, SPC25, NOSTRIN, SPR, GPR45, TGFBRAP1, KCNH7, DOK1, M1AP, EN1, GALNT13, CCDC148-AS1, SCN7A, CCDC148, NOTO, SMYD5,
PRADC1, DAPL1, STEAP3, MIR5000, RNU4ATAC, CLASP1, MCEE, G6PC2, ANTXR1, GKN1, ETAA1, MIR4782, SLC35F5, ACTR3, FOXD4L1, MEIS1-AS3, MIR4778, CYP26B1, FIGN, PGAP1, TMEM37, HTRA2, LOXL3, AUP1, SCTR,
KLHL23, PHOSPHO2-KLHL23, FHL2, PANTR1, DCTN1, DCTN1-AS1, SLC4A5, SFXN5, LINC01114, LINC01102, LOC100287010, UPP2, DDX11L2, WASH2P, TGFA, OR7E91P, TEX261, ANKRD53, CD207, ATP6V1B1, CLEC4F, FIGLA, MZT2A, ABCB11, RRP7A,
PKP4, SNRNP27, ITGB6, TTC21B, TTC21B-AS1, LOC100506124, RBMS1, SCN1A, AAK1, LRP2, RABL2A, LOC644838, ALMS1, MPHOSPH10, PAIP2B, EVA1A, FAM117B, METTL5, SSB, C2orf66, PSD4, NAT8, VAX2, ADD2, POTEF,
CCDC150, LOC100130452, MARS2, MXD1, ASPRV1, NIFK-AS1, GLI2

Low copy number (88):
- HOMER2 (homer scaffold protein 2)
- RBM33 (RNA binding motif protein 33)
- NEDD4 (NEDD4 E3 ubiquitin protein ligase)
- PCDH15 (protocadherin related 15)
- ABCC6P2 (ATP binding cassette subfamily C member 6 pseudogene 2)
- ADAM5 (ADAM metallopeptidase domain 5 (pseudogene))
- DAZ1 (deleted in azoospermia 1)
- ADAM3A (ADAM metallopeptidase domain 3A (pseudogene))
- ALCAM (activated leukocyte cell adhesion molecule)
- CRISPLD2 (cysteine rich secretory protein LCCL domain containing 2)
- SMARCB1 (SWI/SNF related BAF chromatin remodeling complex subunit B1)
- TSG1 (tumor suppressor TSG1)
- PRKY (protein kinase Y-linked (pseudogene))
- AMELY (amelogenin Y-linked)
- TBL1Y (transducin beta like 1 Y-linked)
- ZFY (zinc finger protein Y-linked)
- TTTY16 (testis expressed transcript, Y-linked 16)
- TAFA2 (TAFA chemokine like family member 2)
- XGY2 (XG Y-linked 2 (pseudogene))
- SRY (sex determining region Y)
- ZFP3 (ZFP3 zinc finger protein)
- MCTP2 (multiple C2 and transmembrane domain containing 2)
- DNER (delta/notch like EGF repeat containing)
- TALDO1 (transaldolase 1)
- TESC (tescalcin)
- RBMY2EP (RNA binding motif protein Y-linked family 2 member E, pseudogene)
- TTTY10 (testis expressed transcript, Y-linked 10)
- EIF1AY (eukaryotic translation initiation factor 1A Y-linked)
- ZNF14 (zinc finger protein 14)
- TXLNGY (taxilin gamma Y-linked (pseudogene))
- BCORP1 (BCL6 corepressor pseudogene 1)
- MIR1469 (microRNA 1469)
- NR2F2 (nuclear receptor subfamily 2 group F member 2)
- PARP4 (poly(ADP-ribose) polymerase family member 4)
- OR52E8 (olfactory receptor family 52 subfamily E member 8)
- TTTY12 (testis expressed transcript, Y-linked 12)
- CFHR1 (complement factor H related 1)
- TTTY14 (testis expressed transcript, Y-linked 14)
- RPS4Y1 (ribosomal protein S4 Y-linked 1)
- LINC00278 (long independently transcribed non-coding RNA 278)
- TTTY13 (testis expressed transcript, Y-linked 13)
- NLGN4Y (neuroligin 4 Y-linked)
- NLGN4Y-AS1 (NLGN4Y antisense RNA 1)
- KIR3DL2 (killer cell immunoglobulin like receptor, three Ig domains and long cytoplasmic tail 2)
- TMSB4Y (thymosin beta 4 Y-linked)
- USP9Y (ubiquitin specific peptidase 9 Y-linked)
- GYG2P1 (glycogenin 2 pseudogene 1)
- NLGN1 (neuroligin 1)
- DDT (D-dopachrome tautomerase)
- CFHR3 (complement factor H related 3)
- NOMO1 (NODAL modulator 1)
- MACF1 (microtubule actin crosslinking factor 1)
- NPIPA1 (nuclear pore complex interacting protein family member A1)
- SCAP (SREBF chaperone)
- SSX6P (SSX family member 6, pseudogene)
- ZNF630 (zinc finger protein 630)
- SERPINB11 (serpin family B member 11)
- LSAMP (limbic system associated membrane protein)
- NKAIN3 (sodium/potassium transporting ATPase interacting 3)
- KDM5D (lysine demethylase 5D)
- TTTY15 (testis expressed transcript, Y-linked 15)
- DDTL (D-dopachrome tautomerase like)
- CSGALNACT1 (chondroitin sulfate N-acetylgalactosaminyltransferase 1)
- PRKCE (protein kinase C epsilon)
- FGFR1 (fibroblast growth factor receptor 1)
- GSTT2B (glutathione S-transferase theta 2B)
- RPS4Y2 (ribosomal protein S4 Y-linked 2)
- ATG7 (autophagy related 7)
- ZMAT4 (zinc finger matrin-type 4)
- ROBO1 (roundabout guidance receptor 1)
- BMPR2 (bone morphogenetic protein receptor type 2)
- LCE3B (late cornified envelope 3B)
- TTTY20 (testis expressed transcript, Y-linked 20)
- TSPY8 (testis specific protein Y-linked 8)
- TSPY1 (testis specific protein Y-linked 1)
- KIR2DS4 (killer cell immunoglobulin like receptor, two Ig domains and short cytoplasmic tail 4 (gene/pseudogene))
- EXOC4 (exocyst complex component 4)
- LPP (LIM domain containing preferred translocation partner in lipoma)
- FAM197Y2 (family with sequence similarity 197 Y-linked member 2)
- FAM197Y5 (family with sequence similarity 197 Y-linked member 5)
- TTTY11 (testis expressed transcript, Y-linked 11)
- TSPY2 (testis specific protein Y-linked 2)
- KSR2 (kinase suppressor of ras 2)
- TSPY3 (testis specific protein Y-linked 3)
- TSPY4 (testis specific protein Y-linked 4)
- UBE2Q2P16 (UBE2Q2 pseudogene 16)
- LINC01098 (long independently transcribed non-coding RNA 1098)
- PRB2 (proline rich protein BstNI subfamily 2)

Gene set: G402
A human cell line derived from some renal leiomyeloblastoma (Experimental Factor Ontology, EFO_0002180)
